Disease: Cholangitis
Species: Homo sapiens
Database: DisGeNET, all sources
UMLS: C0008311
Class: Disease or Syndrome

Score 0.3 or more (7):
ABCB4, COL1A1, EGR1, ITGB6, KRT19, TGFB2, TIMP1

Score 0.1 to 0.3 (12):
CA2, CXCL2, CCL2, BCS1L, CIITA, RFX5, RFXAP, RFXANK, CLDN1, IL21R, WDR35, ITCH

Score below 0.1, mostly text-mined (61):
- GPT (glutamic--pyruvic transaminase)
- ALB (albumin)
- EGFR (epidermal growth factor receptor)
- OPN1MW (opsin 1, medium wave sensitive)
- GGTLC1 (gamma-glutamyltransferase light chain 1)
- OPN1MW2 (opsin 1, medium wave sensitive 2)
- OPN1MW3 (opsin 1, medium wave sensitive 3)
- LOC102724197 (inactive glutathione hydrolase 2)
- ATM (ATM serine/threonine kinase)
- BCL3 (BCL3 transcription coactivator)
- KLF5 (KLF transcription factor 5)
- CDKN1A (cyclin dependent kinase inhibitor 1A)
- CFTR (CF transmembrane conductance regulator)
- CMM (cutaneous malignant melanoma/dysplastic nevus)
- CRP (C-reactive protein)
- CTNNB1 (catenin beta 1)
- DDC (dopa decarboxylase)
- FUT2 (fucosyltransferase 2 (H blood group))
- GABPA (GA binding protein transcription factor subunit alpha)
- HGF (hepatocyte growth factor)
- HMGB1 (high mobility group box 1)
- IFNG (interferon gamma)
- IL2 (interleukin 2)
- IL7 (interleukin 7)
- IL10 (interleukin 10)
- IL15 (interleukin 15)
- IL17A (interleukin 17A)
- KRT7 (keratin 7)
- LMNA (lamin A/C)
- NFE2L2 (NFE2 like bZIP transcription factor 2)
- ORM2 (orosomucoid 2)
- PLA2G2A (phospholipase A2 group IIA)
- PPARA (peroxisome proliferator activated receptor alpha)
- PPARG (peroxisome proliferator activated receptor gamma)
- RRAS (RAS related)
- S100A6 (S100 calcium binding protein A6)
- SLC4A2 (solute carrier family 4 member 2)
- TGFBR2 (transforming growth factor beta receptor 2)
- TLR2 (toll like receptor 2)
- TLR3 (toll like receptor 3)
- TP53 (tumor protein p53)
- VIM (vimentin)
- VWF (von Willebrand factor)
- PLA2G10 (phospholipase A2 group X)
- ABCB11 (ATP binding cassette subfamily B member 11)
- BECN1 (beclin 1)
- TNFSF10 (TNF superfamily member 10)
- EBAG9 (estrogen receptor binding site associated antigen 9)
- IL32 (interleukin 32)
- ADIPOQ (adiponectin, C1Q and collagen domain containing)
- COPS5 (COP9 signalosome subunit 5)
- ADAMTS13 (ADAM metallopeptidase with thrombospondin type 1 motif 13)
- PDZD2 (PDZ domain containing 2)
- SMUG1 (single-strand-selective monofunctional uracil-DNA glycosylase 1)
- PLA2G2D (phospholipase A2 group IID)
- SOST (sclerostin)
- IL23A (interleukin 23 subunit alpha)
- AICDA (activation induced cytidine deaminase)
- LINC01194 (long independently transcribed non-coding RNA 1194)
- MIR155 (microRNA 155)
- LINC02605 (long independently transcribed non-coding RNA 2605)
